Set: PMC5828395-supp Gad.303784.117 Supplemental Table S1 RNA-seq.xlsx-shGAS41-1 Down Genes-Id
Species: Homo sapiens
Database: Enrichr library Rummagene signatures
Study: PMC5828395
Set type: gene sets mined from supplementary tables of open-access papers
Resource: https://rummagene.com/

Labelled down (477):
VAMP8, TSPAN13, PRDM5, FADS2, MIEN1, TNFSF13, CTU1, TLNRD1, DSN1, TCOF1, KRT33A, PLEKHM3, USP1, PBX2, TGFBR3L, DYRK4, FOXO3, QRFPR, EXOC3, HSPBP1, BDH2, CCSER1, AZIN1, FAM174A, COLGALT2,
MCM6, H2AC21, MICALL1, SAC3D1, CCDC150, POMK, FOXK2, CUTC, RFC4, TUB, GINS4, NDUFAF5, PKMYT1, MPP4, MAD2L1, IGFBP3, TTF2, L3MBTL3, ANKLE1, ATAD3A, PARP1, MGAT3, TMEM198, ABHD17C, CDC6,
TMEM179, TIPIN, SRSF12, SIVA1, CDC20, ZNF804A, PRRT1, POM121B, CHAF1B, TP53I11, FANCB, BPNT1, TK1, MCM8, KLF16, CPS1, POM121C, HMGXB4, HMX3, EGR3, GTSE1, PMAIP1, MUC1, PSMC3IP, POLE2,
KRTAP4-3, PRIM1, PRR22, FOXA3, MFAP5, NXPH2, MMS22L, FAHD2A, LSM7, RFPL2, ZNF385B, VAX1, CFAP251, KRTAP2-2, CALHM4, CD247, FMC1-LUC7L2, TMEM88, PCDHB12, CEBPB, SLC25A10, PBX3, SPAG5, UNC5CL, KASH5,
NOS3, MBD3, FRMD8, MPV17L2, SLC25A19, AKR1B1, DEGS1, B4GALT6, AIMP1, FOXP3, RRM2, PCDHB2, PSPN, USP28, CKAP4, CNTF, RFPL1, UBE2I, PLK1, ZNRD2, POM121, E2F1, PRXL2B, KCNQ4, ALKBH5,
NIF3L1, BORA, SH2D7, ZWINT, MARCHF5, ZGRF1, CNBD2, FAHD2B, NOP10, GPR19, NKX2-4, TYMS, CEP44, MEIOSIN, GINS3, HOXD9, EXOSC2, PAM16, NCALD, STEAP1B, IQANK1, MRPL3, SLC51B, CPA5, GPRC5A,
KRTAP2-1, SEPHS1, TCEANC2, RIBC2, ETV4, CIP2A, HCN1, ATAD5, LYPD5, APBA2, POLA1, SPC25, KRTAP4-5, TACR3, CEP152, MKX, ADD2, PASK, VIPR1, SLC36A1, FANCD2, ADAMTS6, SUN3, KIF7, XRCC2,
DPF1, NUDT16L1, SPNS1, LRR1, PRUNE1, LRRC46, FAM110A, TFR2, AOX1, CDK1, KRTAP4-11, POLR2E, PTCHD4, POLR3K, GRWD1, PMM1, LRFN4, OBI1, RAD18, NDUFAF8, MCM10, CDC42EP1, RFC3, PJA2, SHOC1,
CWC27, NOX1, GASK1B, RFPL4AL1, BCL11B, SGTA, SH3GL3, NEIL3, LRRC40, CALHM5, EGR1, PREX2, SMPD3, ASPNAT, MTMR1, PSTPIP2, EXO1, CLDN16, SIX3, TRABD, RASIP1, KRTAP2-4, PRDM1, GINS2, TIMP2,
TUSC1, TUBB1, NR1I3, FADS1, CCDC80, ARHGDIA, PTTG1IP, FAM168B, YEATS4, SPP1, EXTL3, SDC1, UBE2C, MCM7, APPL2, ARC, PCDHB5, DCLK2, SYT11, MLST8, EMG1, STAT5B, FANCI, PLD6, SHANK3,
PDSS1, MRPS23, SLC35D3, NACC2, NCAPG, ARHGAP29, TMEM200A, DSCC1, AP1M2, PLAC8, UROD, DLL3, TSLIG3C, ANKRD7, TTC21B, TOMM40L, INCENP, TOP3A, NMU, SP5, BCKDK, ZDHHC18, CYP24A1, THOC3, FOXD1,
FANCG, ZMAT5, ZNF703, GTPBP3, WDR72, FASTKD4, FANCE, RFPL4A, FASTKD1, KDM4E, SCOC, DTYMK, SALL3, BRCA1, CLDN18, SOBP, BRME1, CTNNAL1, NDUFA7, REXO5, HELLS, RIN3, CCDC106, KIF2C, KIF14,
WT1, AKAP3, EXOG, MEI4, B3GALT6, KCNK5, HAND2, TIMM9, RRP9, DNAH11, WDHD1, XRCC3, ZNF598, PDPN, NMB, LY6K, PELP1, DPF3, KDM4D, VTN, MBNL3, CENPE, POC1A, CCDC181, PTGS2,
PLCH1, STEAP1, SGPP2, LCT, KNTC1, CEBPA, IRGM, GRPR, CCZ1B, CSTF2, MARK2, PREPL, TM9SF2, RNF220, SLC25A14, FRMD8P1, MTFR2, DTL, CYB561A3, TTL, RAD51D, GTF2F2, SAMM50, FOXM1, ZNF319,
RAD51C, RUNDC3B, ZIC1, TRMT112, SERPINB7, SLC41A3, TPST2, ARMC3, ACRV1, EXOSC3, KRTAP2-3, TBX3, FUZ, PNMT, BCL2, PPP1R1C, KCTD5, SLC28A3, ATAD3B, PCNA, DDB1, DDR2, FBXO5, RAD54L, KDM4F,
GUCY2C, OXCT2, SNRPD2, RMI1, TOR4A, CCZ1, H2AX, C5AR1, MRPL11, DCLRE1A, CISD1, MESP2, ZNF880, RTL6, TTC27, LPAR1, TMPRSS6, SNX8, TAF1A, PEG3, ATAD3C, TNFRSF11A, CHDH, CBX6, POLR1H,
UTP20, SOX17, PHF21B, SHISA3, SLC18B1, HOXC6, ESCO2, RMND5B, KLF13, GNA15, DOHH, OGFRL1, AEN, TAC1, TRIP13, MCM2, DHX37, GDNF, HMX2, GRIN1, DMC1, RFPL3, NEURL1B, PSMB6, GBX2,
BST2, SHISAL2B, SDHAF1, MNS1, BATF2, FMC1, ANKRD1, CLDND2, VGF, CDC45, ZNF316, SKA3, KIF26A, PDXP, TROAP, E2F8, DDN, MCM5, CORO1A, PCDHB11, MYLK2, PUS10, TOMM40, WDR76, TSN,
ORC1, CENPI, SAPCD2, SOX2, SNAP47, IRS2, SNTB1, SLITRK5, OR8G1, DAW1, SLC39A3, H1-10, PA2G4, BRIP1, E2F2, TP53BP2, ELAVL3, THSD1, MC5R, PUS7L, TLX3, LRRC8A, ZNF503, NEUROG2, NUS1,
NEIL2, LETM1
